Organism: Homo sapiens
Source: Harmonizome dataset Reactome Pathways 2014
Set type: pathway

Genes (64):
PSMC5, HLA-G, PSMC3, PSMB8, PSMD10, UBA52, PSMB2, PSMA8, PSMC2, PSMC4, PSMA1, SEC61A1, PSMD8, PSMC6, PSMC1, RPS27A, PSMF1, PSMB6, PSMD6, PSMB5, PSMD11, PSMB1, HLA-E, HLA-C, PSMA4,
SEC61G, PSMB9, PSMD9, PSME4, PSMD4, SEC61B, TAP2, HLA-A, TAP1, PSMA3, PSMA6, SEC61A2, PSMB10, PSMB11, PSMA2, UBC, PSMB4, PSMA7, PSMD5, PSMD12, TAPBP, PSMD1, PSME1, UBB, PDIA3,
PSMD14, PSMB3, CALR, HLA-F, HLA-B, PSMD2, PSMD7, PSMA5, B2M, PSMD13, PSMB7, PSME2, PSMD3, PSME3

Gene set: ER-Phagosome pathway
Link: http://www.reactome.org/PathwayBrowser/#/R-HSA-1236974
